nuclear origin of replication recognition complex
Mus musculus, Gene Ontology annotations

A multisubunit complex that is located at the replication origins of a chromosome in the nucleus.

Identifier: GO:0005664
Synonyms: eukaryotic ORC; nuclear ORC
Parent terms: is a origin recognition complex; is a nuclear protein-containing complex; part of nuclear chromosome
Aspect: cellular component
Evidence codes: IBA biological aspect of ancestor; IDA direct assay; IEA electronic annotation; ISO sequence orthology; ISS sequence or structural similarity; NAS non-traceable author statement

Genes annotated directly (8):
- Lrwd1 (leucine-rich repeats and WD repeat domain containing 1): part of, ISS; IBA; IEA; ISO
- Mcm2 (minichromosome maintenance complex component 2): part of, IDA PMID:12941272
- Orc1 (origin recognition complex, subunit 1): part of, NAS PMID:32808929; ISS; IBA; IEA; 1 more
- Orc2 (origin recognition complex, subunit 2): part of, IDA PMID:12941272; NAS PMID:32808929; IBA; IEA; 1 more
- Orc3 (origin recognition complex, subunit 3): part of, NAS PMID:32808929; IEA; ISS; IBA; 1 more
- Orc4 (origin recognition complex, subunit 4): part of, NAS PMID:32808929; ISS; IBA; IEA; 1 more
- Orc5 (origin recognition complex, subunit 5): part of, NAS PMID:32808929; ISS; IBA; IEA; 1 more
- Orc6 (origin recognition complex, subunit 6): part of, NAS PMID:32808929; IEA; IBA; ISO
